Organism: Drosophila melanogaster
Source: Gene Ontology annotations
Aspect: biological process
Evidence codes: IBA biological aspect of ancestor

Genes annotated directly: involved in, IBA (4):
- CG2901 (uncharacterized protein)
- CG10481 (uncharacterized protein)
- PXo (P[[i]]-sensitive XPR1 orthologue)
- CG7536 (uncharacterized protein)

GO term: phosphate ion export across plasma membrane
The directed movement of phosphate ions (Pi) from inside of a cell, across the plasma membrane and into the extracellular region.
Identifier: GO:0180029
Parent terms: is a phosphate ion transmembrane transport; is a export across plasma membrane
